Organism: Bos taurus
Source: Gene Ontology annotations
Aspect: molecular function
Evidence codes: IEA electronic annotation

Genes annotated directly (1):
- PNKP: enables, IEA

GO term: polynucleotide 3'-phosphatase activity
Catalysis of the reaction: a 3'end (2'-deoxyribonucleotide 3'-phosphate)-DNA + H2O = a 3'-end 2'-deoxyribonucleotide-DNA + phosphate.
Identifier: GO:0046403
Parent terms: is a phosphatase activity
